Organism: Homo sapiens
Source: miEAA, NPInter precursor

microRNAs (2):
hsa-mir-26a-1, hsa-mir-216b

microRNA set: NABP1
